Set: ZNF550
Species: Homo sapiens
Database: Enrichr library BioPlex 2017
Set type: proteins that physically interact with the named protein or belong to its complex
Resource: http://bioplex.hms.harvard.edu/

Genes (31):
FBLN5, STRN, TRIM41, RBAK, USP34, ERBIN, TRIM24, ARK2N, STRN4, SMARCAD1, ZNF92, PPP2CA, PPP2R1A, PASK, CENPB, MRPS9, TRIM37, CTTNBP2NL, PPP2R2D, LRRC1, ZNF714, YTHDC2, MDM2, STRN3, LTBP4,
PPP2R1B, SLMAP, STRIP1, ZNF460, MEIOC, SIRT1
